Organism: Mus musculus
Source: Alliance of Genome Resources disease annotations
Evidence codes: IEA electronic annotation

Associated genes (1):
- Arf1 (ARF GTPase 1): implicated via orthology, IEA based on ARF1 (Hsa)

Disease: periventricular nodular heterotopia 8
A periventricular nodular heterotopia characterized by abnormal neuronal migration during brain development, resulting in delayed psychomotor development that has material basis in heterozygous mutation in the ARF1 gene on chromosome 1q42.
Identifier: DOID:0061245
Synonyms: ARF1-RELATED +A174:D174CONDITION; ARF1-RELATED DISORDER; PVNH8
Parent terms: is a periventricular nodular heterotopia; is a autosomal recessive disease
